Set: meiosis I (GO:0007127)
Species: Drosophila melanogaster
Database: FlyEnrichr library GO Biological Process 2018
Set type: genes annotated to a Gene Ontology biological process

Genes (36):
mia, Det, fws, tef, sa, cort, east, aly, mod(mdg4), dia, Rae1, brun, ghi, pelo, pbl, Cks30A, Exo84, Mps1, Nup107, mtrm, sau, twe, can, orb2, bol,
Sec8, fzy, grau, mei-38, Lam, bond, Klp67A, Klp3A, vib, gwl, fwd
